# ASH1L (ASH1 like histone lysine methyltransferase)

Organism: Homo sapiens
Source: ChEA3 tissue library, circulatory
Content: genes co-expressed with the factor in samples of this tissue

Co-expressed genes (300):
RP11-453N18.1, GALR1, EFCAB5, CTD-2554C21.2, OLA1P3, ZNF154, ARID2, ZNF283, KMT2C, SHPRH, EFCAB13, CCDC30, KANSL1L, ARHGAP5, CYB5R4, MKLN1, NFX1, MTO1, AC024560.3, CAPS2, STK33, PARGP1, C8orf34, MUC20, MON2,
VPS13B, ZNF529, ZNF37A, HIPK3, ZNF445, GPATCH2L, C4BPB, SPATA6L, INO80D, N4BP2L2, PTGR2, TMC2, CDKL5, AGO3, SMG1, TRAPPC3L, REV3L, ZNF814, CCDC125, AKR1B15, RP11-9J18.1, TIGD1, LPP, UNC80, TUT4,
RNPC3, FGF13, ATXN7, ZNF791, TET1, KIAA0825, C2orf92, ADH4, ZNF670-ZNF695, CBLB, ZNF33A, VPS13D, SNX29P2, C12orf76, PLEKHM3, GABPB2, ZNF44, ZNF776, ZNF141, MAK, SCAF11, IGFL4, GLB1L3, MAGI2, RP11-646I6.3,
CTD-2311M21.2, USP15, ZNF471, NPIPB4, PRDM5, SPEF2, NUFIP2, GPRASP1, CFL1P1, SERPINA10, CFLAR, HLA-L, RPS20P22, ZNF347, STK3, SMIM8, MYSM1, ZNF470, ZNF431, TTC34, PGBD2, LHFPL5, SREK1, BMS1P1, MBD5,
AL023806.1, GOLGA2P5, IYD, ZNF782, KIAA2012, ARHGAP26, ZNF91, UBN2, ZNF655, ZNF506, ADGB, ACSBG1, GCSAML, NXNL2, ZNF774, SAMD8, RALGAPA1, RP11-484L7.2, PCDHA4, PLG, BAZ2B, AC008072.1, B4GALNT2, ZNF793, RP11-33B1.1,
ANKLE1, DDHD1, NIPBL, FAM135A, BCLAF3, MYO9A, ACSM2A, TEX9, ZNF233, FAM47E, ABCA5, POLR1HASP, MTRFR, FYB2, CRLF3, VNN3P, ERVW-1, LASP1NB, SOS2, AKAP9, SMG1P3, RP11-1110J8.1, CCDC122, RASEF, ZNF638,
TPH2, NF1, GADL1, DELEC1, CCDC144BP, USF3, ZNF546, ZNF480, WNK1, CARINH, CEP85L, FER, PCNX1, RP11-455G16.1, CD302, SYNE2, ZNF483, LNPEP, UBR3, CAPN7, DYNAP, SNX13, ZNF292, BRD10, POU5F2,
LRCH3, DHX36, ZNF587B, EYS, GPR155, CCDC83, INTS6, BCL6, RBAK, RAB21, OXNAD1, ZNF708, PPP5D1P, CHD9, ASB4, DBT, CLOCK, KLRD1, ZBTB44, ZNF562, ZNF800, CHP2, CYB5R5, ZFP14, GOLGA2P11,
ZNF518A, DRC8, AC004076.7, ZNF37BP, CCDC148, CEP350, RP11-308D16.2, HELB, TET2, LYST, RPAP2, CFAP69, USP34, ACOT11, LINC02898, TAOK1, CCDC171, MED13, PDE6A, EPPIN, POLK, RGSL1, PHC3, RP11-203I2.2, ZC3H6,
PCNX4, ATAD2B, NHLRC2, GGNBP1, ZMYM6, SPARCL1, NPAP1, TEX35, AP000769.1, VCPIP1, SHC4, AP3B2, UTS2B, CLN5, BRWD1, PTAR1, STARD9, RABGAP1L, SPDYE5, WHAMMP3, KLF8, AACSP1, SSBP2, ZBTB37, TC2N,
DPY19L2P2, KCNB1, ALG13, USP45, TMEM236, NTRK3, ZNF615, RP11-153M7.3, CEP95, CPLANE1, KCNT2, PCGF5, ATP10B, PEAK1, RP11-1023L17.1, ZNF280D, ABHD12B, DGKH, LRRTM2, GTF2IP7, KCNJ13, CCDC66, BRWD3, SLMAP, ARID1B,
PPM1A, CLK4, ZNF549, NOPCHAP1, SYNE1, ZDHHC17, MED13L, SLC1A3, ZNF429, CHRM5, CYP46A1, C2CD3, ZNF808, ARHGEF9, BLOC1S6, TRPM7, WDFY2, INPP4B, SZT2, ZNF441, HELZ, ACSS3, CCDC186, AP002962.1, WHAMMP2
